Organism: Homo sapiens
Source: Enrichr library Rummagene transcription factors
Set type: gene sets mined from supplementary tables of open-access papers
Resource: https://rummagene.com/

Genes (253):
WDR59, NEDD4L, IRAK1, OSBPL8, MYCBP2, ELOVL5, PDS5B, SMPD4, PMM2, SLC39A6, UGT2B11, BTAF1, TSC22D3, MAFB, SGPL1, LAMC1, CERS6, ZBTB43, CLGN, ALDH1A3, SORD, PDE9A, ACTR3, ADPRM, RAB4A,
NKX3-1, ASXL2, CAMKK2, LDLR, TMEM109, CDC14B, PHF21A, MYNN, TXNIP, ORM2, PPP1CB, SEMA6A, SPDEF, PCNX2, BICD2, ACSL3, THBS1, VPS8, TNRC6B, ODC1, MEMO1, SLC19A2, GOLGA1, ZC3HAV1, SLC37A4,
ARG2, UGT2B7, INSIG1, SMAD1, LIMCH1, NFKBIA, ABCG1, TAOK3, DEGS1, NASP, TRIM38, DTL, NUCKS1, STX3, MAPK1IP1L, TBC1D1, UGT2B15, ABCC4, NBR1, MALT1, WDFY3, UAP1, HNRNPCL4, ST3GAL1, CENPN,
VGLL4, SC5D, PMS2, NR2F6, NFKB1, NSDHL, TULP4, OGT, NCAPD3, ABCC1, GLG1, CHKA, SOS2, KLK1, PAK2, PDIA5, UGT2B17, ACACA, FEN1, NCOA1, ATAD2, ZMIZ1, SAT1, HNRNPCL1, FZD3,
CARMIL1, MCM5, NET1, MICAL1, MTMR11, STAT3, TNFAIP8, IDH1, SHROOM2, FDFT1, TNFRSF10D, STK39, SEMA3C, DOLK, ABLIM1, SDC4, LTN1, OTULINL, CDR2L, THUMPD1, SLC25A37, FKBP5, USP11, ORC5, KDM5B,
MAN1A1, ENDOD1, TMEM164, UBE2J1, HOXC13, SLC35F2, ZFAND5, LSS, EIF4A3, ADAM7, PIK3CD, RDX, MCM4, PMAIP1, AKAP1, ELL2, MCCC2, HOMER2, PRR15L, ADPGK, NDRG1, OCLN, MPHOSPH9, PPP2R2A, DNM1L,
GOT1, TELO2, CDC14C, HMGCR, PRIM2, TPD52, IMPA2, GREB1, FECH, CTBP1, EFCAB14, SYNJ1, TNFRSF10C, UGT2B10, RAP1BL, PCGF2, CDC25A, ENC1, KCNN2, PRKCH, HNRNPCL2, CEBPD, GDF15, GALE, RAP1B,
FZD5, PAWR, PLEKHB2, ABHD2, NAT1, ATP1B1, ZBTB16, PDHX, RAB3B, TNFRSF10A, ATXN1, MAP3K13, GCFC2, PTPRM, TACC1, WWC1, PMEPA1, TMPRSS2, COBLL1, STRAP, HLA-DMA, PNMA1, ADM, ORM1, TEX2,
DENND2B, SLC29A2, FSTL1, WDR26, JARID2, UGT2B4, PPFIBP2, GRB10, MPZL1, MAPKAPK2, ZBTB10, UGT2B28, GEMIN4, ARID1A, PLPP1, IRS2, HNRNPC, NFAT5, ABHD10, VMP1, EAF2, EPN2, EXPH5, GTPBP2, MRPS18A,
CDC6, PSMA6, CYB561, PEX10, BTG1, SESN1, NAT2, MACIR, INTS8, IL1RN, POLR3E, RIPOR2, SOX4, SNRK, DHCR24, PATZ1, PURA, TLE1, IFT57, GNMT, MCM3, TOP1, LRRC8D, RFC3, TNFRSF10B,
TPRKB, DDX17, IQGAP2

Gene list: PMC7441006-41388 2020 1389 MOESM2 ESM.xlsx-Supplementary Table 1-AR Activity AR
Study: PMC7441006
